GO term: ribonuclease III activity
Species: Bos taurus
Database: Gene Ontology annotations
Description: Catalysis of the endonucleolytic cleavage of RNA with 5'-phosphomonoesters and 3'-OH termini; makes two staggered cuts in both strands of dsRNA, leaving a 3' overhang of 2 nt.
Identifier: GO:0004525
Parent terms: is a RNA endonuclease activity producing 5'-phosphomonoesters, hydrolytic mechanism; is a double-stranded RNA-specific ribonuclease activity
Aspect: molecular function
Evidence codes: IBA biological aspect of ancestor; IEA electronic annotation

Genes annotated directly (3):
- MRPL44 (mitochondrial ribosomal protein L44): enables, IEA
- DROSHA (drosha ribonuclease III): enables, IEA
- DICER1 (dicer 1, ribonuclease III): enables, IEA; IBA
